TSSK4 (testis specific serine kinase 4)
Homo sapiens, KEA3, STRING library

Content: functional partners from STRING

Associated proteins (1160):
A1BG-AS1 AANAT ABL1 ABL2 ABRA ABTB1 ACACA ACACB ACHE ACRBP ACSL3 ACSL4 ACVR1 ACVR1B ACVR1C ACVR2A ACVR2B ACVRL1 ADAM2 ADD3 AHI1 AIF1 AIF1L AIFM1 AK2
AK3 AK4 AK7 AK8 AK9 AKT1 AKT2 AKT3 ALK ALX3 AMBRA1 AMHR2 AMN1 ANGPTL1 ANK1 ANK2 ANK3 ANKAR ANKDD1A ANKDD1B ANKEF1 ANKFY1 ANKHD1 ANKK1 ANKLE1
ANKMY2 ANKRA2 ANKRD1 ANKRD10 ANKRD16 ANKRD17 ANKRD18A ANKRD18B ANKRD2 ANKRD20A1 ANKRD20A2P ANKRD20A3P ANKRD20A4P ANKRD22 ANKRD23 ANKRD24 ANKRD26 ANKRD27 ANKRD28 ANKRD29 ANKRD30A ANKRD30B ANKRD30BL ANKRD35 ANKRD36
ANKRD36B ANKRD36C ANKRD37 ANKRD39 ANKRD42 ANKRD44 ANKRD46 ANKRD49 ANKRD50 ANKRD52 ANKRD53 ANKRD54 ANKRD55 ANKRD6 ANKRD60 ANKRD61 ANKRD62 ANKRD63 ANKRD65 ANKRD66 ANKRD7 ANKRD9 ANKS1A ANKS1B ANKS3
ANKS4B ANKS6 ARAF ARF1 ARF3 ARF4 ARF5 ARF6 ARHGAP10 ARHGAP26 ARHGAP42 ARL1 ARL10 ARL11 ARL13B ARL14 ARL15 ARL16 ARL17A ARL17B ARL3 ARL4A ARL4C ARL4D ARL5A
ARL5B ARL5C ARL6 ARL8A ARL8B ARL9 ARPC1A ARPC1B ARRDC1 ARRDC2 ARRDC3 ARRDC4 ARRDC5 ASB1 ASB10 ASB11 ASB12 ASB13 ASB14 ASB15 ASB16 ASB18 ASB2 ASB3 ASB4
ASB5 ASB6 ASB7 ASB8 ASB9 ASZ1 ATG4A ATG4B ATG4C ATG4D ATP10A ATP10B ATP10D ATP11A ATP11B ATP11C ATP13A1 ATP2A1 ATP2A2 ATP2A3 ATP2C1 ATP2C2 ATP5MC1 ATP5MC2 ATP5MC3
ATP6V1A ATP6V1E2 ATP8A1 ATP8A2 ATP8B1 ATP8B2 ATP8B3 ATP8B4 ATR AURKA AURKB AURKC AXL BARD1 BCHE BCL3 BIRC6 BLK BMPR1A BMPR1B BMPR2 BMX BOLA2 BOLA2B BOLL
BRAF BRSK1 BRSK2 BTK BUB1 CAB39 CAB39L CABP1 CABP2 CABP4 CABP5 CABP7 CALB1 CALB2 CALM1 CALM2 CALM3 CALML3 CALML4 CALML5 CALML6 CALN1 CALR3 CAMK1 CAMK1D
CAMK1G CAMK4 CAMKK1 CAMKK2 CAPRIN1 CARMIL1 CASKIN1 CASKIN2 CAT CATIP CATSPER1 CATSPER2 CATSPER3 CCDC136 CCDC144A CCDC63 CCNA1 CCNA2 CCNB1 CCNB2 CCNB3 CCNC CCNE1 CCNE2 CCNF
CCNG1 CCNG2 CCNI CCNI2 CCNJL CCNO CCNP CCNYL1 CDC14A CDC14B CDC25A CDC25B CDC25C CDC42 CDC42BPA CDC42BPB CDC42BPG CDK1 CDK10 CDK12 CDK13 CDK14 CDK15 CDK16 CDK17
CDK18 CDK2 CDK20 CDK3 CDK4 CDK5 CDK6 CDK7 CDKL1 CDKL2 CDKL4 CDKN2A CDKN2B CDKN2C CDKN2D CDKN3 CEP295NL CEP97 CETN1 CETN2 CETN3 CFAP52 CHEK1 CHEK2 CHP1
CHP2 CHRAC1 CHUK CIB1 CIB2 CIB3 CIB4 CILK1 CIRBP CIT CLGN CLK2 CLXN CNBD2 CNNM4 CNTLN CNTRL CPLANE2 CREB1 CSK CSNK1A1L CSNK1D CSNK1G3 CSNK2A1 CSNK2A3
CTTNBP2 CYCS DAPK2 DAPK3 DAZL DCAF11 DCLK1 DDX20 DHH DICER1 DIRAS1 DIRAS2 DIRAS3 DMPK DMRT1 DNAAF1 DNAAF11 DNAH1 DNAH17 DNAI3 DNAJA1 DNAJA2 DNAJA4 DNAJB13 DNAJC10
DNAJC27 DNAJC6 DNAL1 DNHD1 DPY19L2 DRC3 DRC8 DROSHA DSTYK DUSP1 DUSP10 DUSP12 DUSP13B DUSP14 DUSP15 DUSP16 DUSP18 DUSP19 DUSP2 DUSP21 DUSP22 DUSP23 DUSP26 DUSP28 DUSP29
DUSP3 DUSP4 DUSP5 DUSP6 DUSP7 DUSP8 DUSP9 EDF1 EEF2 EFCAB11 EFCAB13 EFCAB3 EFCAB6 EFCAB7 EFCAB9 EFL1 EIF2AK1 EIF2AK4 EIF4B EIF4H ELOVL2 EMC1 ENKUR ENO4 ENPP7
EPHA1 EPHA10 EPHA2 EPHA3 EPHA4 EPHA5 EPHA6 EPHA7 EPHA8 EPHB1 EPHB2 EPHB3 EPHB4 EPHB6 EPM2A ERAS ERN1 ERN2 ESPL1 ESPN ESPNL EXOC6 EXOC6B EXOC7 FANK1
FAU FBXL12 FBXL13 FBXL14 FBXL15 FBXL16 FBXL17 FBXL19 FBXL22 FBXL3 FBXL4 FBXL6 FBXL7 FBXL9P FBXO39 FBXO42 FEM1A FEM1B FEM1C FER FES FGFRL1 FGR FLCN FOXA1
FOXA2 FOXA3 FOXL2 FOXO4 FOXP3 FRAS1 FRK FYN GABPB1 GABPB2 GAK GALNTL5 GAPDHS GAPVD1 GAS7 GEM GPD1 GPD1L GPI GPN2 GRID2IP GRTP1 GSK3A GSK3B GUCA1A
GUCA1B GUCA1C H6PD HACE1 HASPIN HCK HDAC1 HDAC10 HDAC11 HDAC2 HDAC3 HDAC4 HDAC5 HDAC6 HDAC7 HDAC8 HDAC9 HIP1 HIP1R HNRNPA0 HNRNPA1 HNRNPA1L2 HNRNPA2B1 HNRNPA3 HNRNPAB
HNRNPC HNRNPCL1 HNRNPCL2 HNRNPD HNRNPDL HOOK2 HPCA HPCAL1 HPCAL4 HRAS HSF1 HSF2 HSF4 HSFX1 HSFX2 HSPA8 HUS1 HUS1B ICA1L IGF1R IGFN1 IHH IKBKB IKBKE ILK
ILKAP IMP4 INSR INSRR INVS IRAK1 IRAK2 IRAK3 IRAK4 ISG15 ITK JAK1 JAK2 JAK3 KANK1 KANK2 KANK3 KANK4 KCNIP1 KCNIP2 KCNIP3 KCNIP4 KCNJ16 KDM2A KDM2B
KDM6B KDM7A KIDINS220 KIF27 KLC3 KLHDC1 KLHDC10 KLHDC2 KLHDC9 KLHL10 KRAS KSR1 KSR2 LCK LDHC LIMK1 LIMK2 LMTK3 LONRF2 LRGUK LRRC23 LRRC43 LRRC46 LRRC49 LRRC56
LRRC61 LRRC9 LRRCC1 LRRIQ1 LRRIQ3 LRRK1 LRRK2 LTB4R2 LTK LYN MACF1 MAD2L1 MALRD1 MAMDC4 MAP2K1 MAP2K2 MAP2K3 MAP2K4 MAP2K5 MAP2K6 MAP2K7 MAP3K1 MAP3K10 MAP3K11 MAP3K14
MAP3K19 MAP3K2 MAP3K20 MAP3K21 MAP3K3 MAP3K7 MAP3K7CL MAP3K8 MAP3K9 MAPK1 MAPK10 MAPK11 MAPK12 MAPK13 MAPK14 MAPK15 MAPK3 MAPK4 MAPK6 MAPK7 MAPK8 MAPK9 MAPKAPK2 MAPKAPK3 MARK1
MARK4 MAST1 MASTL MATK MCM2 MCM8 MCM9 MED13L MERTK MET MIB1 MIB2 MLKL MME MMEL1 MOK MORN3 MOS MOSPD2 MPHOSPH8 MRAS MRPL44 MRS2 MST1R MTMR1
MTOR MTPN MUSK MYL1 MYL10 MYL11 MYL12A MYL12B MYL2 MYL3 MYL4 MYL5 MYL6 MYL6B MYL7 MYL9 MYLK4 MYO3A MYO3B NAP1L1 NAP1L2 NAP1L3 NAP1L4 NAP1L5 NAP1L6P
NAT14 NCALD NCS1 NEK2 NEK3 NEK6 NEK7 NELL2 NFKB1 NFKB2 NFKBIA NFKBIB NFKBID NFKBIE NFKBIZ NFYC NKPD1 NME8 NME9 NPHP1 NRARP NRAS NRBP2 NTN3 NTRK1
NTRK2 NTRK3 NUDT12 NUP37 OASL OAZ3 OCM OCM2 ODAD1 ODF1 ODF2 OLFM3 OPHN1 OXSR1 PAAF1 PACRG PAK1 PAK2 PAK3 PASK PBK PCSK4 PCSK9 PCYT2 PDIK1L
PDILT PDP1 PDP2 PDPK1 PHF2 PHF8 PHKG1 PHKG2 PHLPP2 PI4KA PI4KB PIDD1 PIK3C2A PIK3C2B PIK3C2G PIK3C3 PIK3CA PIK3CB PIK3CD PIK3CG PKDCC PKDREJ PKMYT1 PKN1 PKN2
PKN3 PLK5 PLRG1 PLS3 PNCK PNPLA6 PNPLA7 POLH POLI PP2D1 PPEF1 PPEF2 PPM1A PPM1B PPM1D PPM1E PPM1F PPM1G PPM1K PPM1L PPM1N PPP1CA PPP1CB PPP1CC PPP1R12A
PPP1R12B PPP1R12C PPP1R16A PPP1R16B PPP1R27 PPP1R7 PPP2CA PPP2CB PPP2R2A PPP2R2B PPP2R2C PPP2R2D PPP2R5A PPP2R5B PPP2R5C PPP2R5D PPP2R5E PPP3CA PPP3CB PPP3CC PPP3R1 PPP3R2 PPP4C PPP5C PPP5D1P
PPP6C PPTC7 PRC1 PRDM9 PRKAB1 PRKAB2 PRKACA PRKACB PRKACG PRKAG1 PRKAG2 PRKAG3 PRKAR1A PRKAR1B PRKAR2A PRKAR2B PRKCD PRKCE PRKCH PRKCI PRKCQ PRKCZ PRKDC PRKG1 PRKG2
PRKN PRKX PRP4K PRSS37 PSKH1 PSKH2 PSMD10 PTEN PTK6 PTK7 PTPDC1 PVALB RAB11A RAB11B RAB12 RAB14 RAB25 RAB2A RAB2B RAB39A RAB39B RAB3IL1 RAB3IP RAB42 RAB4A
RAB4B RABEPK RABGEF1 RABL2A RABL2B RAC1 RAC2 RAC3 RACK1 RAD1 RAD17 RAD21 RAD23A RAD23B RAD9A RAD9B RAF1 RAI14 RALA RALB RALY RALYL RANBP17 RAP1A RAP1B
RAP2A RAP2B RAP2C RASD1 RASD2 RASL10A RASL10B RASL11A RASL11B RASL12 RBM3 RBM34 RCC1 RCVRN RDH14 REC8 REM1 REM2 REPIN1 RERG RERGL RFXANK RHBDL2 RHBDL3 RHEB
RHEBL1 RHOA RHOB RHOBTB1 RHOBTB2 RHOBTB3 RHOC RHOD RHOF RHOG RHOH RHOJ RHOQ RHOT1 RHOT2 RHOU RHOV RIMBP3 RIPK1 RIPK2 RIPK3 RIPK4 RIT1 RIT2 RNASEL
RND1 RND2 RND3 RNF20 RNF212 RNF40 ROBO3 ROCK1 ROCK2 ROPN1 ROR1 ROR2 ROS1 RPS6KB1 RPS6KB2 RPS6KC1 RPTOR RRAD RRAS RRAS2 RRM2 RRM2B RTTN RXFP1 RXFP2
SACK1H SBDS SBK1 SCGN SELENOP SEPTIN12 SEPTIN3 SEPTIN4 SEPTIN9 SFMBT1 SFN SGK1 SGK2 SGK3 SH3PXD2A SH3PXD2B SHANK1 SHANK2 SHBG SHH SKP1 SLC2A10 SLC2A12 SLC2A13 SLC2A6
SLC2A8 SLC9A5 SLC9A8 SLC9B2 SLC9C1 SLF1 SLIRP SLIT3 SMAP2 SMG1 SMURF2 SNCAIP SNX1 SNX2 SNX30 SNX4 SNX7 SNX8 SOD2 SOX13 SOX5 SOX6 SPACA1 SPAG16 SPAG4
SPATA16 SPATA21 SPATC1 SPEF1 SPEM1 SPESP1 SPMIP6 SPO11 SRC SRMS SRPK1 SRPK2 SRPK3 SRSF10 SRSF12 SRSF9 SSH1 SSH2 SSH3 STK16 STK17A STK17B STK24 STK25 STK26
STK3 STK32A STK32B STK32C STK33 STK35 STK36 STK38 STK38L STK39 STK4 STRADA STRADB STXBP1 STXBP2 STXBP3 STYX STYXL1 STYXL2 SURF6 SYK TAB1 TANC1 TANC2 TANGO6
TBC1D2 TBC1D21 TBC1D2B TBC1D30 TBC1D3B TBCE TBK1 TEC TEN1-CDK3 TENT4A TESC TESK1 TESK2 TGFBR1 TGFBR2 TMC8 TMEM114 TMF1 TNKS TNKS2 TNNC1 TNNC2 TNNI3K TNS1 TNS2
TNS3 TNS4 TONSL TPPP2 TPTE TPTE2 TRA2A TRA2B TRIB3 TRIM23 TRIP12 TRNAU1AP TRPA1 TRRAP TSKS TSSK1B TSSK2 TSSK3 TSSK6 TTC28 TTLL12 TXK TXN TXN2 TXNIP
TXNRD1 TYK2 TYRO3 UACA UBB UBBP4 UBC UBD UBL4A UBL4B UBQLN1 ULK1 ULK2 ULK3 USH1G USP32 USP6 VAC14 VPS54 VRK1 VSNL1 VWA2 WDR13 WDR27 WDR31
WDR33 WDR38 WDR45 WDR45B WDR49 WDR5 WDR59 WDR5B WDR88 WDR90 WEE1 WEE2 WSB1 WSB2 XRCC6 XRN1 YES1 YTHDF1 YTHDF2 YTHDF3 YWHAB YWHAE YWHAG YWHAH YWHAQ
YWHAZ YY1 ZAP70 ZBTB12 ZCRB1 ZFAND4 ZNF274 ZNF324B ZNF653 ZPBP
